# ATXN7L1

Organism: Homo sapiens
Source: miEAA, NPInter mature

microRNAs (10):
- hsa-miR-125a-3p
- hsa-miR-137-3p
- hsa-miR-199a-3p
- hsa-miR-199b-3p
- hsa-miR-22-3p
- hsa-miR-27b-3p
- hsa-miR-3168
- hsa-miR-4302
- hsa-miR-508-3p
- hsa-miR-645
